Airway hyperresponsiveness
Homo sapiens, Human Phenotype Ontology gene annotations

An increased sensitivity of the airways to an inhaled constrictor agonist, a steeper slope of the dose-response curve, and a greater maximal response to the agonist.

Identifier: HP:0032933
Parent terms: is a Abnormal respiratory system physiology

Genes with this phenotype in their diseases (8):
- ALOX5 (arachidonate 5-lipoxygenase): inherited susceptibility to asthma (OMIM:600807)
- CCL11 (C-C motif chemokine ligand 11): inherited susceptibility to asthma (OMIM:600807)
- HLA-G (major histocompatibility complex, class I, G): inherited susceptibility to asthma (OMIM:600807)
- HNMT (histamine N-methyltransferase): inherited susceptibility to asthma (OMIM:600807)
- IL13 (interleukin 13): inherited susceptibility to asthma (OMIM:600807)
- MUC7 (mucin 7, secreted): inherited susceptibility to asthma (OMIM:600807)
- SCGB3A2 (secretoglobin family 3A member 2): inherited susceptibility to asthma (OMIM:600807)
- TNF (tumor necrosis factor): inherited susceptibility to asthma (OMIM:600807)
